SYT6
Homo sapiens, Harmonizome dataset Pathway Commons Protein-Protein Interactions

synaptotagmin VI. The protein encoded by this gene belongs to the synaptotagmin family. Synaptotagmins share a common domain structure that includes a transmembrane domain and a cytoplasmic region composed of 2 C2 domains, and are involved in calcium-dependent exocytosis of synaptic vesicles. This protein has been shown to be a key component of the secretory machinery involved in acrosomal exocytosis. Alternatively spliced transcript variants have been found for this gene. [provided by RefSeq, Dec 2011] (NCBI Entrez Gene Database, 148281)

Link: http://www.ncbi.nlm.nih.gov/gene/148281
Set type: interacting protein
Association: protein-protein associations from low-throughput or high-throughput protein-protein interaction data
Measurement: association by data aggregation

Genes (3):
- APP (amyloid beta precursor protein)
- NSF (N-ethylmaleimide sensitive factor, vesicle fusing ATPase)
- PRKCB (protein kinase C beta)
